Set: TG(18:1(11Z)/20:0/18:4(6Z,9Z,12Z,15Z))
Species: Homo sapiens
Database: Harmonizome dataset HMDB Metabolites of Enzymes
Link: http://www.hmdb.ca/metabolites/HMDB49171
Set type: metabolite
Association: protein-metabolite associations by manual literature curation
Measurement: association by literature curation

Genes (34):
APOA1 APOA4 APOA5 APOB APOC3 APOE CD36 CEL CES1 CETP CPT1A CPT1B CPT2 DGAT1 DGAT2 LIPA LIPC LIPE LIPF LIPG LPL MGLL MOGAT1 MOGAT2 MOGAT3
MTTP P4HB PLB1 PNLIP PNLIPRP1 PNLIPRP2 PNPLA3 PNPLA4 SLC27A1
